# AZD-8186

Organism: Homo sapiens
Source: DGIdb

Targets (6):
- HRAS (HRas proto-oncogene, GTPase): JAX-CKB
- PIK3CA (phosphatidylinositol-4,5-bisphosphate 3-kinase catalytic subunit alpha): inhibitor; GuideToPharmacology
- PIK3CB (phosphatidylinositol-4,5-bisphosphate 3-kinase catalytic subunit beta): inhibitor; ChEMBL, GuideToPharmacology, TTD
- PIK3CD (phosphatidylinositol-4,5-bisphosphate 3-kinase catalytic subunit delta): inhibitor; ChEMBL, GuideToPharmacology
- PIK3CG (phosphatidylinositol-4,5-bisphosphate 3-kinase catalytic subunit gamma): inhibitor; GuideToPharmacology, TTD
- PTEN (phosphatase and tensin homolog): JAX-CKB, OncoKB
